# RNA splicing (GO:0008380)

Organism: Caenorhabditis elegans
Source: WormEnrichr library GO Biological Process AutoRIF Predicted zscore
Set type: genes predicted for the term from their co-expression with genes already linked to it

Genes (200):
aat-3, aex-3, afd-1, ajm-1, apa-2, B0198.3, B0353.1, bug-1, C14A11.2, C24A8.6, cam-1, camt-1, cbp-1, cdh-1, cdh-3, ceh-44, cfi-1, cgef-1, chd-7, che-3, ckr-2, cla-1, cls-3, coh-1, crb-1,
cst-2, ctbp-1, daf-1, daf-19, daf-3, daf-4, daf-5, ddr-1, ddr-2, dep-1, dgk-1, dgk-3, din-1, dip-2, dlg-1, dnbp-1, dpy-21, dyn-1, dys-1, egl-10, egl-19, egl-2, egl-30, elks-1, F07C6.4,
F25F8.1, F26F12.3, F28E10.1, F32B5.7, F39C12.1, F46H5.4, F54C8.6, fln-2, fmi-1, fmil-1, frm-3, frm-5.1, frm-7, gap-1, gap-2, gbb-1, gck-4, gei-8, gfrl-1, gogo-1, gpb-1, grdn-1, grk-1, grk-2, H11E01.3,
hda-4, hif-1, hlb-1, hmr-1, jac-1, jip-1, jnk-1, jph-1, K09F5.6, kpc-1, lad-2, ldb-1, let-526, lev-10, lin-14, lin-17, lin-59, lrch-1, lrk-1, lrp-2, M02E1.1, mab-20, madd-2, magi-1, mapk-15,
max-1, mig-38, mig-39, miz-1, mnk-1, mpz-1, myrf-2, ncam-1, nhl-3, nhr-119, nlr-1, nrx-1, nsy-1, olrn-1, pac-1, par-1, pde-3, plc-1, plx-1, plx-2, pqn-41, pqn-87, ptl-1, ptp-1, ptp-3,
qui-1, R04E5.8, rbc-1, rbc-2, rga-9, rgs-6, rig-1, rimb-1, rpi-2, rpm-1, sam-10, sax-3, scd-1, sea-2, set-16, set-19, shn-1, slo-1, sma-9, spc-1, ssl-1, sup-37, syd-1, syg-1, syg-2,
T04C9.1, T28D6.4, tag-278, tba-5, ten-1, tln-1, toca-1, toe-4, tol-1, tpa-1, trpp-9, ttx-1, tub-2, twk-2, twk-39, unc-10, unc-103, unc-13, unc-16, unc-2, unc-26, unc-31, unc-33, unc-34, unc-40,
unc-44, unc-51, unc-53, unc-7, unc-70, unc-73, unc-79, unc-80, vab-1, vab-10, vab-15, vps-50, W03G11.4, wdfy-3, Y39G10AR.11, Y43F8C.3, Y50D7A.8, Y54G2A.26, Y64G10A.7, Y75B8A.6, zag-1, zfh-2, zfp-1, ZK287.1, zoo-1
